Organism: Saccharomyces cerevisiae
Source: YeastEnrichr library GO Cellular Component 2018
Set type: genes annotated to a Gene Ontology cellular component

Genes (38):
BRR2 BUD13 BUD31 CDC40 CLF1 CUS1 CUS2 CWC15 CWC21 CWC22 CWC23 CWC24 CWC25 CWC27 GBP2 HRB1 HSH155 ISY1 LSM7 NTR2 PIN4 PRP16 PRP2 PRP43 PRP45
PRP46 PRP9 RDS3 SLU7 SMD1 SMD3 SMX2 SNP1 SPP2 SPP382 SUB2 SYF1 YSF3

Gene list: spliceosomal complex (GO:0005681)
